Relations of Homo sapiens SFI1 in curated interaction databases, through Pathway Commons

SFI1 interacts with ATF2 (BIND) [PMID 15546613]; CALM1 (BioGRID) [PMID 33961781]; CALM2 (BioGRID) [PMID 33961781]; CALM3 (BioGRID) [PMID 33961781]; CCDC120 (BioGRID) [PMID 25416956]; CCDC57 (BioGRID) [PMID 21516116, 25416956]; CDC5L (IntAct/BioGRID) [PMID 11101529, 20467437]; CEP135 (BioGRID) [PMID 34079125]; CETN1 (IntAct/BioGRID) [PMID 28514442, 33961781]; CETN2 (IntAct/BioGRID/HPRD) [PMID 14504268, 16956364, 35271311]; CETN3 (BioGRID) [PMID 35271311]; CRX (BioGRID) [PMID 25416956]; DENND4A (BIND) [PMID 14980218]; E2F1 (BIND) [PMID 11799066, 11799067]; E2F4 (BIND) [PMID 11799066, 11799067, 15525513, 15782160]; EFCAB11 (BioGRID) [PMID 33961781]; ESR1 (BIND) [PMID 16009131]; FAM131C (BioGRID) [PMID 25416956]; FOXA1 (BIND) [PMID 16009131]; FTL (BioGRID) [PMID 33961781]; GCSH (BioGRID) [PMID 25416956]; GOLGA2 (IntAct/BioGRID) [PMID 21516116]; H3-4 (BIND) [PMID 15680324]; HEATR6 (BIND) [PMID 16009131]; JUN (BIND) [PMID 15546613].
SFI1 interacts with KRT19 (IntAct/BioGRID/HPRD) [PMID 16189514]; LMNB2 (IntAct/BioGRID) [PMID 30021884]; LPXN (BioGRID) [PMID 25416956]; MAD2L2 (IntAct/BioGRID) [PMID 25416956]; MDFI (IntAct/BioGRID/HPRD) [PMID 16189514]; PIPSL (BioGRID) [PMID 33961781]; POLR2A (BIND) [PMID 15899964, 16009131]; PPP1CA (IntAct/BioGRID) [PMID 19389623, 29764992]; RADIL (IntAct/BioGRID/HPRD) [PMID 16189514]; RBL2 (BIND) [PMID 15525513]; RBPMS (BioGRID) [PMID 27107012]; RELA (BIND) [PMID 14527995]; RIGI (BioGRID) [PMID 32513696]; SERTAD1 (BioGRID) [PMID 25416956]; SP1 (BIND) [PMID 14980218]; TAF1 (BIND) [PMID 15899964]; TOP3B (BioGRID) [PMID 35748872]; TP53 (BIND) [PMID 14980218]; USP14 (BioGRID) [PMID 31197030]; USP9X (BioGRID) [PMID 31197030].
SFI1 is in a complex with BCAS2 (CORUM) [PMID 11101529]; BZW1 (CORUM) [PMID 11101529]; CDC5L (CORUM) [PMID 11101529]; CWC15 (CORUM) [PMID 11101529]; DYNC1H1 (CORUM) [PMID 11101529]; GCN1 (CORUM) [PMID 11101529]; HSPA8 (CORUM) [PMID 11101529]; ILF2 (CORUM) [PMID 11101529]; PLRG1 (CORUM) [PMID 11101529]; PPM1D (CORUM) [PMID 11101529]; PPP1CA (CORUM) [PMID 11101529]; PRKDC (CORUM) [PMID 11101529]; PRPF19 (CORUM) [PMID 11101529]; RBMX (CORUM) [PMID 11101529]; SCAF8 (CORUM) [PMID 11101529]; SF3B1 (CORUM) [PMID 11101529]; SF3B2 (CORUM) [PMID 11101529]; SF3B4 (CORUM) [PMID 11101529]; SFPQ (CORUM) [PMID 11101529]; SNRPA (CORUM) [PMID 11101529]; SNRPA1 (CORUM) [PMID 11101529]; SNRPD1 (CORUM) [PMID 11101529]; SNRPD2 (CORUM) [PMID 11101529]; SNRPD3 (CORUM) [PMID 11101529]; SRRM1 (CORUM) [PMID 11101529].
SFI1 is in a complex with SRSF1 (CORUM) [PMID 11101529]; SRSF2 (CORUM) [PMID 11101529]; TCF4 (CORUM) [PMID 11101529]; TOP2A (CORUM) [PMID 11101529].